GO term: nuclear envelope organization
Species: Macaca mulatta
Database: Gene Ontology annotations
Description: A process that is carried out at the cellular level which results in the assembly, arrangement of constituent parts, or disassembly of the nuclear envelope.
Identifier: GO:0006998
Synonyms: nuclear envelope organisation
Parent terms: is a membrane organization; part of nucleus organization; part of endomembrane system organization
Child terms with annotated genes: nuclear membrane organization (34)
Aspect: biological process
Evidence codes: IBA biological aspect of ancestor; IEA electronic annotation

Genes annotated directly (3):
- LMNB2 (lamin B2): involved in, IBA
- LMNB1 (lamin B1): involved in, IBA; IEA
- LMNA (lamin A/C): involved in, IBA; IEA

Genes annotated directly: involved in, IEA (6):
DES REEP4 NUP93 ZMPSTE24 LEMD2 DMPK

Further genes annotated to more specific terms (32):
- A0A1D5QK65
- A0A5F8A6J7
- AKAP8L (A-kinase anchoring protein 8 like)
- ANKLE2 (ankyrin repeat and LEM domain containing 2)
- BROX (BRO1 domain and CAAX motif containing)
- C15H9orf78 (chromosome 15 C9orf78 homolog)
- CDK1 (cyclin dependent kinase 1)
- CHMP1B (charged multivesicular body protein 1B)
- CHMP2A (charged multivesicular body protein 2A)
- CHMP2B (charged multivesicular body protein 2B)
- CHMP3 (charged multivesicular body protein 3)
- CHMP4A (charged multivesicular body protein 4A)
- CHMP4B (charged multivesicular body protein 4B)
- CHMP4C (charged multivesicular body protein 4C)
- CHMP5 (charged multivesicular body protein 5)
- CHMP6 (charged multivesicular body protein 6)
- CHMP7 (charged multivesicular body protein 7)
- DCTN1 (dynactin subunit 1)
- EMD (emerin)
- GPER1 (G protein-coupled estrogen receptor 1)
- LEMD3 (LEM domain containing 3)
- NEMP1 (nuclear envelope integral membrane protein 1)
- PADI4 (peptidyl arginine deiminase 4)
- PRKCA (protein kinase C alpha)
- PRKCB (protein kinase C beta)
- SPAST (spastin)
- TARDBP (TAR DNA binding protein)
- TM9SF1 (transmembrane 9 superfamily member 1)
- TMEM33 (transmembrane protein 33)
- TMEM43 (transmembrane protein 43)
- TOR1AIP1 (torsin 1A interacting protein 1)
- TOR1B (torsin family 1 member B)
